# threonine-type endopeptidase activity

Organism: Bos taurus
Source: Gene Ontology annotations
Aspect: molecular function
Evidence codes: IBA biological aspect of ancestor; IEA electronic annotation

Catalysis of the hydrolysis of internal peptide bonds in a polypeptide chain by a mechanism in which the hydroxyl group of a threonine residue at the active center acts as a nucleophile.

Genes annotated directly (1):
- PRSS50 (serine protease 50): enables, IBA

Genes annotated directly: enables, IEA (8):
PSMB10, PSMB11, PSMB5, PSMB6, PSMB7, PSMB8, PSMB9, TASP1

Identifier: GO:0004298
Synonyms: threonine endopeptidase activity
Parent terms: is a endopeptidase activity; is a threonine-type peptidase activity
